negative regulation of p38MAPK cascade (GO:1903753)
Homo sapiens, miEAA, GO Annotations mature

microRNAs (1):
hsa-miR-20a-5p
